# SKOR2 (SKI family transcriptional corepressor 2)

Organism: Homo sapiens
Source: ChEA3 tissue library, urinary
Content: genes co-expressed with the factor in samples of this tissue

Co-expressed genes (300):
TSPAN7, SP8, IGHV7-81, ASTL, RP3-354N19.3, RP11-342F17.1, COL6A5, ADPRHL1, GSG1L, ZBTB16, IGLV2-18, RNF112, LRRC3B, RP11-295B17.6, PLPPR4, AC090625.1, RP11-208G20.3, C11orf96, TRPA1, CRISPLD2, DUSP1, RP11-428I12.1, PI16, TMEM132C, TRIB1,
SEMA4A, DYNLT4, CDCA4P2, THSD4, FOXF2, AC109344.1, CH507-42P11.8, KRT8P19, PER2, TMEM95, AP000925.2, RPS3P7, STUM, NOVA2, HS3ST4, RP11-356I18.1, REPS2, LIPT1P1, CYGB, TMEM119, KRT17P1, IGHV3-11, RYR3, EFCC1, ITPKC,
NKX2-3, HSPD1P11, BMP5, RP11-795J1.2, HOXC12, ZFHX3, ADAM33, SNED1, NLRP3, RPL39P29, RP11-314N13.10, RPL3P6, CFD, OAZ2, OBSCN, NR4A1, HMGB3, PNLIP, FOXB2, TAFA2, CLEC10A, FOXF1, PDZRN3, ADAMTS8, CPA2,
NPBWR1, RP11-89C3.2, SLC7A5P2, CELA3A, PRCD, ATP6V1G1P4, SCARA5, CPA1, MIDEAS, GSN, SNRPCP4, DNAH1, EGR3, TIPARP, ADAMTSL4, DUSP2, NANOGP4, COL16A1, CLPS, RALGDS, CTRB2, SUMO2P8, CXXC4, CELA2B, CTRB1,
RP6-127F18.2, UBR4, HECTD4, USP54, TNXB, SLC19A2, SDHAP2, ELOA3P, SGCZ, SCN4B, AMY2A, IL16, FOXL1, FAM162B, ZIC5, AMZ2P2, TNFAIP3, CPB1, KRT19P2, RP5-1108M17.5, CTC-507E2.2, MUSK, ZNF331, CD1A, RP11-17E4.1,
DISP2, PKD1P1, HDAC4, PLAT, GLRX5, SYCN, TANC1, PKD1, EPPK1, AL049758.2, SYNE1, IGHJ2, MED28P6, MUM1, OR52B6, COL4A5, MYOC, WEE1, IGLV4-69, RPL9P16, CEBPD, LRP1, FTH1P26, RP11-631M6.3, PRELID1P3,
MROH5, HOMER1, OR52B5P, SVEP1, RP11-345E19.2, NFATC2, C17orf107, RP3-340B19.5, PRDX3P4, RP11-98J23.1, ECM1P1, SHH, SMG1P4, RBMS1P1, GP2, USP17L17, STARD9, ADAMTS1, PCDH8P1, RP11-408I18.9, PER1, IRAG1, PDE4D, AC002366.3, MKRN5P,
FEZF2, RP5-1050K3.3, POU5F1P5, NISCH, MOB3C, S1PR3, RP5-827A12.2, RP11-861L17.2, MCF2L, AC006195.2, SACK1A, RP11-449L13.2, KLC1, SAR1AP4, FBLN2, CIMAP1A, PTCH1, H1-7, INSYN2A, ZNF516, IGHV1-2, LAMC3, COL25A1, CELA3B, RASGEF1C,
OLFM5P, CTD-2275D10.2, OVOL1, PCDHGC5, SPTBN5, SEMA4D, PCDHGB3, MXRA5, FAM107A, TRBV6-8, CSRNP1, TNRC18P1, CICP14, AFF3, ARF1P2, ARHGEF5, DIP2C-AS1, CEACAM4, PDGFRA, MCL1, TRBJ2-2, TSPAN11, RP11-485C11.1, CSGALNACT1, KRT16P2,
ZZEF1, EEPD1, MIA, RP11-958N24.1, STAB1, MATN2, DNAAF9, ELOA2, PLA2G1B, RP11-390P2.2, DNM1P51, TAS2R41, TRPS1, PLCB1, AL513122.1, SLC6A5, DUSP4, TRBV5-6, CTD-2037K23.1, RPS27P16, SETBP1, ATP6V0E1P1, FOXO3, AKNA, PNLIPRP2,
PCED1CP, CEBPB, RP11-346C16.2, ACCS, BMP8B, UTRN, EHMT1, RP6-149D17.1, CCDC57, LMTK1, RP11-819M15.1, RP11-1110J8.1, KDM4B, RGPD5, RP11-175B9.2, TRPC3, VSTM2A, VWA2, TRRAP, TRAJ26, ADGRD1, JUNB, OSBPL5, PSAT1P3, ZFPM2,
GPR153, CYP2D6, HIF3A, SHANK3, DOCK1, KDM5D, KIAA0513, MORC1, IGKV2D-30, UTY, IGLV7-35, RP11-462D18.2, NXPE2P1, SOX5, UNC13C, PDGFD, HYDIN2, KIF26B, PKHD1, CYTH1, TSPY18P, TSPY19P, TRAPPC12, PNRC1, ANKRD30BL
